Organism: Homo sapiens
Source: Harmonizome dataset HPO Gene-Disease Associations
Set type: phenotype
Association: gene-phenotype associations by mapping disease genes to disease phenotypes
Measurement: association by data aggregation

Genes (7):
CHAT GFPT1 CHRNE MUSK RAPSN CHRNB1 COLQ

Gene list: emg: impaired neuromuscular transmission
An electromyographic finding associated with erratic or absent neuromuscular transmission with erratic, moment-to-moment changes in the shape of the motor unit potential (MUP). (Human Phenotype Ontology, HP_0100285)
Link: http://compbio.charite.de/hpoweb/showterm?id=HP:0100285
